microRNA set: lambdoid suture morphogenesis (GO:0060366)
Species: Mus musculus
Database: miEAA, GO Annotations indirect mature

microRNAs (3):
- mmu-miR-1264-3p
- mmu-miR-3963
- mmu-miR-687
